Organism: Bos taurus
Source: Gene Ontology annotations
Aspect: biological process
Evidence codes: IBA biological aspect of ancestor; IEA electronic annotation

Genes annotated directly (1):
- CDK2 (cyclin dependent kinase 2): involved in, IBA

Genes annotated directly: involved in, IEA (4):
NBN, PPP1CA, RIF1, RTEL1

Further genes annotated to more specific terms (4):
APEX1 DCLRE1B TERF2 TERF2IP

GO term: telomere maintenance in response to DNA damage
Any process that occur in response to the presence of critically short or damaged telomeres.
Identifier: GO:0043247
Synonyms: DNA damage response, telomere maintenance
Parent terms: is a telomere maintenance; is a DNA damage response
Child terms with annotated genes: protection from non-homologous end joining at telomere (4); telomere maintenance via base-excision repair (1)
